Organism: Homo sapiens
Source: miEAA, miRWalk GO mature

microRNAs (210):
hsa-let-7a-5p, hsa-let-7b-5p, hsa-let-7c-5p, hsa-let-7d-5p, hsa-let-7e-5p, hsa-let-7f-5p, hsa-let-7g-5p, hsa-miR-1-3p, hsa-miR-100-5p, hsa-miR-101-3p, hsa-miR-103a-3p, hsa-miR-106a-5p, hsa-miR-106b-3p, hsa-miR-106b-5p, hsa-miR-107, hsa-miR-10a-5p, hsa-miR-1180-3p, hsa-miR-122-5p, hsa-miR-1226-3p, hsa-miR-1229-3p, hsa-miR-124-3p, hsa-miR-125a-5p, hsa-miR-125b-5p, hsa-miR-126-3p, hsa-miR-1260b,
hsa-miR-128-3p, hsa-miR-129-1-3p, hsa-miR-1301-3p, hsa-miR-1307-3p, hsa-miR-130a-3p, hsa-miR-130b-3p, hsa-miR-130b-5p, hsa-miR-132-3p, hsa-miR-133a-3p, hsa-miR-134-5p, hsa-miR-138-5p, hsa-miR-140-5p, hsa-miR-141-3p, hsa-miR-142-3p, hsa-miR-143-3p, hsa-miR-144-3p, hsa-miR-145-5p, hsa-miR-146a-5p, hsa-miR-146b-3p, hsa-miR-146b-5p, hsa-miR-147a, hsa-miR-148b-3p, hsa-miR-149-3p, hsa-miR-149-5p, hsa-miR-150-5p,
hsa-miR-151a-5p, hsa-miR-155-5p, hsa-miR-15a-5p, hsa-miR-15b-5p, hsa-miR-16-5p, hsa-miR-17-3p, hsa-miR-17-5p, hsa-miR-181a-5p, hsa-miR-182-5p, hsa-miR-185-5p, hsa-miR-186-5p, hsa-miR-18a-3p, hsa-miR-18a-5p, hsa-miR-191-5p, hsa-miR-192-5p, hsa-miR-193a-3p, hsa-miR-193b-3p, hsa-miR-194-5p, hsa-miR-195-5p, hsa-miR-196a-5p, hsa-miR-196b-5p, hsa-miR-197-3p, hsa-miR-199a-3p, hsa-miR-199b-5p, hsa-miR-19a-3p,
hsa-miR-19b-3p, hsa-miR-200a-3p, hsa-miR-200b-3p, hsa-miR-200c-3p, hsa-miR-204-5p, hsa-miR-205-5p, hsa-miR-20a-5p, hsa-miR-20b-5p, hsa-miR-21-5p, hsa-miR-210-3p, hsa-miR-211-5p, hsa-miR-215-5p, hsa-miR-218-5p, hsa-miR-22-3p, hsa-miR-221-3p, hsa-miR-222-3p, hsa-miR-223-3p, hsa-miR-224-5p, hsa-miR-23a-3p, hsa-miR-23b-3p, hsa-miR-24-2-5p, hsa-miR-24-3p, hsa-miR-25-3p, hsa-miR-26a-5p, hsa-miR-26b-5p,
hsa-miR-27a-3p, hsa-miR-27b-3p, hsa-miR-28-5p, hsa-miR-296-3p, hsa-miR-29a-3p, hsa-miR-29b-3p, hsa-miR-29c-3p, hsa-miR-301a-3p, hsa-miR-302a-3p, hsa-miR-302b-3p, hsa-miR-302c-3p, hsa-miR-302d-3p, hsa-miR-30a-3p, hsa-miR-30a-5p, hsa-miR-30b-5p, hsa-miR-30c-1-3p, hsa-miR-30c-5p, hsa-miR-30d-5p, hsa-miR-30e-5p, hsa-mir-31, hsa-miR-31-3p, hsa-miR-31-5p, hsa-miR-3157-5p, hsa-miR-32-5p, hsa-miR-3200-3p,
hsa-miR-320a-3p, hsa-miR-320b, hsa-miR-320c, hsa-miR-324-3p, hsa-miR-324-5p, hsa-miR-326, hsa-miR-328-3p, hsa-miR-330-3p, hsa-miR-330-5p, hsa-miR-331-3p, hsa-miR-335-5p, hsa-miR-337-3p, hsa-miR-339-5p, hsa-miR-33a-5p, hsa-miR-340-3p, hsa-miR-340-5p, hsa-miR-342-3p, hsa-miR-342-5p, hsa-miR-346, hsa-miR-34a-5p, hsa-miR-34b-3p, hsa-miR-34b-5p, hsa-miR-361-5p, hsa-miR-362-3p, hsa-miR-3620-3p,
hsa-miR-365a-3p, hsa-miR-372-3p, hsa-miR-373-3p, hsa-miR-375-3p, hsa-miR-376a-3p, hsa-miR-377-3p, hsa-miR-378a-3p, hsa-miR-378a-5p, hsa-miR-379-5p, hsa-miR-383-5p, hsa-miR-3943, hsa-miR-409-3p, hsa-miR-421, hsa-miR-423-3p, hsa-miR-423-5p, hsa-miR-424-5p, hsa-miR-425-5p, hsa-miR-429, hsa-miR-433-3p, hsa-miR-449c-5p, hsa-miR-451a, hsa-miR-455-3p, hsa-miR-483-5p, hsa-miR-484, hsa-miR-486-5p,
hsa-miR-500a-5p, hsa-miR-503-5p, hsa-miR-504-5p, hsa-miR-505-3p, hsa-miR-518b, hsa-miR-519a-3p, hsa-miR-520c-3p, hsa-miR-520g-3p, hsa-miR-520h, hsa-miR-532-3p, hsa-miR-559, hsa-miR-589-3p, hsa-miR-615-3p, hsa-miR-633, hsa-miR-652-3p, hsa-miR-661, hsa-miR-7-5p, hsa-miR-708-3p, hsa-miR-744-5p, hsa-miR-760, hsa-miR-766-3p, hsa-miR-769-5p, hsa-miR-877-3p, hsa-miR-877-5p, hsa-miR-9-5p,
hsa-miR-92a-3p, hsa-miR-92b-3p, hsa-miR-93-3p, hsa-miR-93-5p, hsa-miR-935, hsa-miR-941, hsa-miR-96-5p, hsa-miR-98-5p, hsa-miR-99a-5p, hsa-miR-99b-3p

microRNA set: GO0030168 platelet activation
